Organism: Homo sapiens
Source: miEAA, miRTarBase mature

microRNAs (28):
hsa-miR-7847-3p hsa-miR-8055 hsa-miR-6769a-5p hsa-miR-130b-3p hsa-miR-6086 hsa-miR-3663-3p hsa-miR-20a-5p hsa-miR-3140-3p hsa-miR-146b-5p hsa-miR-665 hsa-miR-6134 hsa-miR-6516-5p hsa-miR-6871-5p hsa-miR-6807-5p hsa-miR-129-5p hsa-miR-6885-3p hsa-miR-6769b-5p hsa-miR-6880-5p hsa-miR-3689d hsa-miR-93-5p hsa-miR-7153-5p hsa-miR-552-3p hsa-miR-455-3p hsa-miR-146a-5p hsa-miR-377-5p
hsa-miR-6499-3p hsa-miR-6851-5p hsa-miR-6840-3p

microRNA set: MAN1C1
